Organism: Homo sapiens
Source: Enrichr library Rummagene signatures
Set type: gene sets mined from supplementary tables of open-access papers
Resource: https://rummagene.com/

Labelled down (1697):
AASDH, AASS, ABCA1, ABCA12, ABCA5, ABCC10, ABCC5, ABCD3, ABCE1, ABCG1, ABI1, ABI2, ABL1, ABRAXAS2, ACACA, ACAD8, ACAP3, ACAT2, ACER3, ACKR3, ACLY, ACSL3, ACSL4, ACTL6A, ACTR1A,
ADAM10, ADAMTS6, ADAP1, ADAT2, ADCY7, ADD3, ADGRE2, ADGRE5, ADNP, ADRB2, ADSS2, AFAP1, AFF1, AFF4, AGFG1, AGGF1, AGK, AGO2, AGPS, AHCTF1, AHCYL1, AHNAK, AIDA, AJUBA, AK2,
AK3, AKAP1, AKAP11, AKAP13, AKAP9, AKIRIN1, AKTIP, ALAS1, ALDH1A3, ALDH3A2, ALDH9A1, ALG13, ALYREF, AMD1, AMFR, AMMECR1, AMT, ANAPC1, ANAPC5, ANGEL2, ANK3, ANKFY1, ANKHD1, ANKHD1-EIF4EBP3, ANKIB1,
ANKRA2, ANKRD10, ANKRD11, ANKRD12, ANKRD17, ANKRD28, ANKRD40, ANO6, ANXA1, AP1G1, AP3B1, AP3D1, AP5M1, APC, APEH, APIP, APLP2, APPL1, APPL2, AREG, AREL1, ARFGEF1, ARFGEF2, ARHGAP18, ARHGAP29,
ARHGAP35, ARHGEF10, ARHGEF12, ARHGEF18, ARHGEF2, ARHGEF28, ARHGEF7, ARID1A, ARID1B, ARID2, ARIH1, ARIH2, ARL4C, ARL5A, ARMC1, ARMC8, ARMC9, ARMCX3, ARNT, ARPC2, ARPP19, ARRDC4, ARSJ, ASAP1, ASAP2,
ASB1, ASB3, ASCC3, ASH1L, ASPM, ASXL1, ATAD2, ATG2B, ATG5, ATL2, ATOSA, ATP10D, ATP11A, ATP13A3, ATP2A2, ATP2B1, ATP2B4, ATP5F1C, ATP6V1A, ATP6V1B2, ATP6V1C1, ATP9B, ATRX, ATXN7, AUH,
AVL9, AXIN1, AZI2, B3GALT6, B4GALT1, B4GALT6, BACE1, BACH1, BAG2, BAIAP2L1, BAP1, BAZ1A, BAZ2A, BAZ2B, BBX, BCAR3, BCL10, BCL2L1, BCL9L, BCLAF1, BICC1, BIRC6, BIRC8, BLOC1S4, BLTP3A,
BLZF1, BMAL1, BMAL2, BMPR2, BNC1, BNIP3L, BPTF, BRAT1, BRD10, BRD2, BRD4, BRD7, BRWD3, BTAF1, BTBD3, BTF3L4, BUB3, CA12, CAB39, CACUL1, CAD, CALD1, CALM1, CALU, CAMK2G,
CAMSAP2, CAMTA2, CAND1, CANT1, CAP2, CAPN15, CAPN2, CAPN3, CAPN7, CAPRIN2, CAPZA1, CASKIN2, CASP14, CAST, CBL, CBLB, CBX3, CBX5, CC2D1A, CCAR1, CCDC186, CCDC50, CCDC88A, CCN1, CCN4,
CCNG1, CCNG2, CCNL1, CCNT2, CCNY, CCT2, CD274, CD44, CD47, CDC16, CDC42, CDC42BPA, CDC42SE2, CDH11, CDK12, CDK14, CDK17, CELF1, CELSR1, CENPV, CEP170, CEP295, CEP43, CERT1, CFL2,
CFLAR, CGGBP1, CGN, CHCHD5, CHD1, CHD4, CHD9, CHERP, CHFR, CHIC2, CHST11, CHST15, CHTOP, CHURC1, CKAP4, CLASP1, CLASP2, CLCA2, CLCN4, CLCN5, CLIP1, CLK1, CLOCK, CMIP, CNOT4,
CNOT7, CNOT9, CNPY2, CNTN1, CNTNAP3, CNTNAP3B, CNTNAP3C, COG5, COG6, COL12A1, COL13A1, COL22A1, COL4A1, COL4A2, COL4A5, COL4A6, COL5A2, COL8A2, COMMD10, COMMD2, COMMD6, COPB1, COPG2, COPS8, COQ7,
CORO1B, CORO1C, COX5A, COX6A1, CPD, CPEB4, CPN2, CPNE3, CPSF6, CRAMP1, CRBN, CREB1, CREB5, CREBBP, CREBZF, CRIM1, CRLF3, CRLS1, CRY1, CRYZL1, CSAD, CSNK1A1, CSNK1G1, CSNK2A1, CSNK2A3,
CSTF3, CTBP2, CTNNA1, CTNNB1, CTNND1, CTSK, CTTN, CUTC, CWC27, CXCL1, CXCL2, CXCL3, CYFIP1, CYGB, CYLD, CYP1A2, CYP27B1, DAAM1, DAB2, DAPP1, DARS1, DCAF7, DCAF8, DCBLD2, DDX11,
DDX11L8, DDX12P, DDX17, DDX39A, DDX42, DELE1, DENND1B, DENND4B, DENND4C, DESI2, DHRS1, DHX30, DHX36, DHX8, DIAPH1, DICER1, DIDO1, DIMT1, DIP2A, DKK3, DLG1, DLG5, DMAC1, DMTF1, DMXL2,
DNAAF9, DNAH10, DNAJB6, DNAJC16, DNAJC21, DNAJC8, DNM1L, DNMT1, DOCK5, DOCK7, DOCK9, DOP1A, DPH6, DPYD, DST, DTWD1, DTYMK, DUSP16, DUSP18, DUSP3, DUSP4, DUSP5, DUSP6, DUT, DYNC1H1,
DYNC1LI2, DYRK2, EDEM3, EDNRA, EDRF1, EFHC1, EFNB2, EFTUD2, EGFR, EHD3, EHMT1, EIF1AX, EIF1AY, EIF2AK3, EIF2B1, EIF2S3, EIF2S3B, EIF3B, EIF3M, EIF4A1, EIF4A2, EIF4E2, EIF4G1, EIF5, EIF5B,
ELF1, ELK3, ELL2, ELOA, ELP1, EMC1, EMG1, EML4, EMP1, ENAH, ENO1, ENTPD7, ENTR1, EP300, EP400, EPAS1, EPC1, EPG5, EPHA2, EPHA4, EPHA6, EPM2AIP1, EPPK1, EPRS1, ERAP1,
ERBIN, ERC1, ERCC1, EREG, ERMP1, ESRRA, ETFDH, ETNK1, ETS1, ETS2, EVC, EVI5, EWSR1, EXD2, EXOC1, EXOC5, EXOSC6, EXOSC7, EXTL2, EZH1, EZH2, EZR, F2R, FAM120A, FAM13A,
FAM168A, FAM8A1, FAM91A1, FANCA, FANCG, FAR1, FARSB, FASN, FASTKD2, FAXDC2, FBN1, FBN2, FBXL5, FBXO11, FBXO3, FBXO38, FBXO6, FBXO7, FBXO9, FBXW7, FERMT1, FEZ1, FEZ2, FGD4, FGD6,
FGF2, FHL1, FJX1, FKBP15, FKBP1A, FKBP1C, FKRP, FKTN, FMNL2, FN1, FNDC3B, FOXM1, FOXO3, FOXP1, FRAS1, FRS2, FRYL, FST, FTSJ1, FYRD1, FYTTD1, G0S2, GAB1, GABPB2, GALNT2,
GALNT6, GAPVD1, GAREM1, GART, GAS2L1, GATAD1, GATAD2A, GATAD2B, GCC2, GCLC, GCLM, GGA1, GGA3, GGCT, GGCX, GGNBP2, GJC1, GLG1, GLS, GLUD1, GLUD2, GLYR1, GMCL1, GMCL2, GMFB,
GNA11, GNA13, GNAS, GNG12, GNG5, GNG5B, GOLGA2, GOLGA4, GON4L, GORAB, GORASP1, GOSR2, GPALPP1, GPATCH2, GPATCH2L, GPD2, GPR75-ASB3, GRAMD2A, GRB10, GRIA3, GRID1, GSDME, GSE1, GSK3B, GSPT1,
GTF2H2, GTF2H2C, GTF2H2C_2, GTF3A, GTF3C4, H2AZ2, HADHA, HAUS3, HBEGF, HDHD2, HDLBP, HEATR1, HECTD1, HEG1, HELZ, HEMK1, HERC1, HERC4, HFE, HGS, HINT1, HIPK2, HIPK3, HIVEP1, HMGA2,
HMGCR, HNRNPK, HNRNPL, HNRNPU, HOMER1, HOXA7, HP1BP3, HPS1, HPS5, HR, HSP90AA1, HSP90AA4P, HSP90AB1, HSP90AB3P, HSPA1A, HSPA1B, HSPA8, HSPH1, HTATIP2, HTRA2, HTRA4, HYCC1, IARS1, IARS2, ICAM1,
ICE2, IER5, IFNAR1, IGF1R, IGF2BP2, IGF2R, IKBKB, IL1A, IL1B, IL6, IL6R, IL6ST, ILF3, IMMP2L, INCENP, INF2, INO80, INO80C, INPP4A, INPP5B, INSIG1, INTS11, INTS2, INTS6L, INTS7,
INVS, IP6K2, IPO5, IPO7, IPO8, IQGAP1, IRF2, IRF2BP2, ISCU, ISG20L2, ITCH, ITGA6, ITGB6, ITPRID2, ITSN1, JAG1, JAK1, JAZF1, JMJD1C, JUN, KANK1, KAT5, KATNBL1, KBTBD2, KCTD12,
KDM2A, KDM3B, KDM4A, KDM4B, KDM5B, KDM5C, KHDRBS1, KHNYN, KIAA0753, KIAA1191, KIAA1217, KIF13A, KIF15, KIF1B, KIF21A, KIF5B, KIFAP3, KIRREL1, KIZ, KLC1, KLC2, KLF3, KLF6, KLF7, KLF8,
KLHL29, KLHL42, KLHL8, KMT2A, KMT2C, KMT2E, KMT5B, KNTC1, KPNB1, KRAS, KRIT1, KRR1, KRTCAP3, LAMA3, LAMB3, LAMC2, LAMTOR3, LARP4, LARP4B, LARS2, LATS1, LATS2, LCOR, LCORL, LDLR,
LEPR, LGALS3, LGALS8, LIF, LIMA1, LINS1, LIPG, LMO3, LNPEP, LOXL1, LPAR6, LPIN1, LPP, LPXN, LRATD2, LRBA, LRCH3, LRIG3, LRP8, LRPPRC, LRRC37A, LRRC37A2, LRRC37A3, LRRC37B, LRRC43,
LRRFIP1, LSM5, LSS, LTV1, LUC7L, LUC7L3, LUZP1, LY75, LY75-CD302, LYAR, LYRM2, MACROH2A1, MAEA, MAFF, MAGI1, MALT1, MAN1A2, MAN2A1, MAP3K2, MAP3K20, MAP3K4, MAP3K7, MAP4, MAP4K5, MAPK1,
MAPK9, MAPKAP1, MAPKBP1, MARK3, MAST4, MAU2, MAX, MBD1, MBD4, MBNL2, MCAM, MCC, MCCC2, MCL1, MCM3AP, MCMBP, MCOLN3, MCTP2, MDH1, MDM4, ME1, MEAK7, MECP2, MED13, MED13L,
MED21, MED23, MED31, MED6, MEF2A, MEMO1, MET, METTL3, MFAP2, MFF, MFN1, MFN2, MGAT4A, MGME1, MGST1, MGST3, MIB1, MICAL2, MICALL1, MICALL2, MICU2, MIER1, MINDY2, MIS18BP1, MKLN1,
MKNK1, MKRN1, MKRN4P, MLH1, MLLT10, MLPH, MLXIP, MMP9, MNDA, MOB4, MORC3, MORF4L2, MOSMO, MOSPD2, MPHOSPH6, MPHOSPH8, MPHOSPH9, MPRIP, MR1, MRPL35, MRPL43, MRPS6, MRTFB, MSANTD3, MSRB2,
MST1R, MT1X, MT2A, MTAP, MTHFD1L, MTHFR, MTMR1, MTMR12, MTMR3, MTMR9, MTO1, MTPAP, MTR, MTX3, MYCBP2, MYD88, MYH10, MYO10, MYO1B, MYO1C, MYO5A, MYO6, MYOF, MYSM1, MYT1,
N4BP1, NAA15, NAA16, NAA35, NAB1, NACA, NADK, NAMPT, NAP1L1, NBEAL1, NBN, NCAPD3, NCAPG2, NCBP3, NCOA3, NCOR1, NDUFA6, NEDD1, NEDD4, NEDD4L, NEDD9, NEK1, NEK7, NELFA, NELFCD,
NEMF, NET1, NEXN, NF1, NFATC2IP, NFIB, NFIC, NFKB1, NFKB2, NFKBIZ, NFRKB, NFX1, NFYA, NGDN, NID2, NIPBL, NIPSNAP2, NKTR, NLK, NLRP1, NLRP2, NLRP7, NME7, NOC2L, NOD1,
NOL8, NOM1, NOTCH2, NOX1, NPC1, NPEPPS, NPHP3, NR1D1, NR2C2, NR3C1, NRAS, NRDC, NRG1, NRP1, NSD2, NSD3, NSFL1C, NSMCE4A, NSUN6, NT5C1B, NT5C1B-RDH14, NT5E, NTF4, NUAK1, NUDCD2,
NUDT4, NUMB, NUP153, NUP160, NUP205, NUP35, NUP58, NUTF2, OAZ1, OBSL1, ODC1, OGA, OGT, OMA1, OSBP2, OSBPL10, OSBPL3, OSBPL8, OTUD4, OTUD7B, OXR1, OXSR1, PABPC4, PABPN1, PAFAH1B1,
PAK2, PANK3, PAPOLA, PARD3, PARD6G, PARG, PARVA, PARVB, PATJ, PAXBP1, PBRM1, PCDHGC3, PCM1, PCNT, PCNX2, PCNX4, PDCD1LG2, PDCD2, PDCD5, PDCD6IP, PDE4DIP, PDK1, PDPK1, PDPK2P, PDPR,
PDZD2, PER1, PER3, PGAP1, PGK1, PHACTR2, PHC2, PHF10, PHF11, PHF20L1, PHF21A, PHKA2, PHKB, PIAS1, PICALM, PIGG, PIGL, PIK3C2A, PIK3R3, PIP5K1A, PITPNB, PKN2, PKP4, PLAGL1, PLEKHA1,
PLEKHB2, PLEKHF2, PLEKHG3, PLSCR1, PLXNA2, PMPCA, PMPCB, PNISR, PNMA2, PNN, PNPT1, PNRC1, POFUT4, POGK, POLH, POLK, POLR3E, POP1, POP5, PPHLN1, PPIG, PPIL3, PPP1R10, PPP1R13L, PPP2R1B,
PPP2R3A, PPP2R5E, PPP3CA, PPP3CB, PPP4R1, PPP6R3, PPTC7, PRDM1, PRDM10, PRDM15, PREP, PRICKLE1, PRICKLE2, PRKAA1, PRKAB2, PRKAG1, PRKAG2, PRKAR1A, PRKCA, PRKCI, PRKD3, PRKDC, PRKRA, PRMT2, PROM1,
PROM2, PRP4K, PRPF38B, PRPF39, PRPF40A, PRPF6, PRPS2, PRRC2B, PRRC2C, PRSS33, PSD3, PSMA3, PSMD1, PSMD7, PSME4, PTAR1, PTBP2, PTBP3, PTGER4, PTGFRN, PTGS1, PTGS2, PTHLH, PTK2, PTP4A1,
PTPN1, PTPN11, PTPN12, PTPN13, PTPN21, PTPN3, PTPN4, PTPRE, PTPRF, PTPRG, PTPRM, PTS, PUM1, PUM2, PUM3, PURB, PWP1, PXK, PYGL, PYGO2, PYHIN1, QKI, RAB11FIP1, RAB11FIP2, RAB28,
RAB33B, RAB34, RAB3GAP1, RAB3GAP2, RABEP1, RABGAP1, RABGAP1L, RABGGTB, RABL6, RAC1, RACGAP1, RAD17, RAD51C, RAI1, RALA, RALGAPA1, RALGAPB, RANBP2, RANBP9, RAP1A, RAP1GAP2, RAPGEF2, RAPGEF6, RAPH1, RASA1,
RASA2, RASAL2, RASSF6, RB1CC1, RBL2, RBM17, RBM25, RBM26, RBM27, RBM39, RBM4B, RBMS1, RBMS2, RBMS3, RCAN1, RCCD1, RCHY1, RDH10, RECQL, REL, RELCH, RERE, REV1, REV3L, REXO2,
RFC3, RFC5, RFX7, RFXAP, RGL1, RGS12, RIMKLB, RINT1, RIOK3, RIPK2, RIT1, RLIM, RMC1, RMND1, RNF144B, RNF19A, RNF213, RNF217, RNGTT, RNPC3, RO60, ROCK2, RPAP2, RPL17, RPL30,
RPL37A, RPL37AP8, RPRD1A, RPRD1B, RPS14, RPS24, RPS6, RPS6KA2, RPS7, RRAS2, RRM2, RRP36, RSF1, RSRP1, RTN4, RUFY2, RUFY3, RUVBL2, RYBP, S100A3, SACM1L, SACS, SAE1, SAMD4A, SAP30L,
SART3, SASH1, SAT1, SAV1, SCAF11, SCAF4, SCAF8, SCAPER, SCFD1, SCG5, SCRIB, SDAD1, SDR39U1, SEC16A, SEC22C, SEC23A, SEC23B, SEC23IP, SEC24B, SEC61B, SECISBP2, SEH1L, SELL, SEMA3C, SENP2,
SERBP1, SERPINE1, SESN2, SET, SETBP1, SETD2, SETSIP, SETX, SEZ6L2, SF1, SF3B1, SF3B6, SFRP1, SFSWAP, SFT2D1, SFXN1, SFXN3, SGO2, SH3RF1, SH3TC1, SHANK2, SHROOM3, SIAE, SIN3B, SKI,
SKIC3, SKIC8, SLC11A2, SLC12A2, SLC12A6, SLC16A1, SLC16A14, SLC18A2, SLC20A1, SLC22A15, SLC22A23, SLC22A4, SLC23A2, SLC25A36, SLC25A37, SLC25A40, SLC25A51, SLC25A52, SLC26A2, SLC26A7, SLC2A1, SLC30A7, SLC39A10, SLC39A14, SLC41A1,
SLC4A7, SLC6A14, SLC6A4, SLC7A6, SLITRK6, SLK, SLTM, SMAD2, SMAD4, SMAD5, SMARCA1, SMARCA4, SMARCAD1, SMARCC1, SMC3, SMC5, SMCHD1, SMG1, SMOC1, SMTN, SMUG1, SMURF1, SMURF2, SNAI2, SNAP23,
SNAPC3, SND1, SNRNP200, SNRPA1, SNTB2, SNX1, SNX13, SNX17, SNX27, SOCS4, SOCS6, SON, SORL1, SOS1, SP1, SPAG1, SPAG9, SPART, SPATS2, SPATS2L, SPCS3, SPEN, SPG7, SPIDR, SPIRE1,
SPON1, SPPL2B, SPRED1, SPRED2, SPRY2, SPRY4, SPTB, SREBF1, SREK1, SREK1IP1, SRGAP1, SRP72, SRPK1, SRPX, SRRM1, SRSF1, SRSF10, SRSF11, SRSF2, SRSF6, SRSF7, SSBP1, SSH1, SSH2, SSH3,
ST3GAL5, STAG2, STAMBP, STARD13, STAU1, STK10, STK11IP, STK17B, STK24, STK25, STK4, STOML1, STON2, STRIP1, STRN, STRN3, STX12, STX16, STX17, STX3, STX6, STXBP3, STXBP5, SUGP2, SUGT1,
SULT1E1, SUN1, SUPT16H, SUPT7L, SUZ12, SYNC, SYNCRIP, SYNE1, SYNE2, SYNJ2, SYNJ2BP, SYTL2, TAB3, TACC3, TAF15, TAF1D, TAF4B, TANC2, TAOK3, TBC1D22A, TBC1D25, TBC1D2B, TBC1D4, TBCD, TBK1,
TBL1XR1, TBX3, TCAIM, TCERG1, TCF7L2, TECPR2, TEFM, TENT4B, TEP1, TEX10, TFAP2A, TFCP2, TGOLN2, THAP12, THBS1, THBS2, THOC2, THRAP3, THSD1, THUMPD2, TIA1, TIGD2, TJP2, TLK1, TLK2,
TM2D1, TMCC1, TMEM126B, TMEM131L, TMEM201, TMEM40, TMEM43, TMEM80, TMEM87B, TNC, TNFAIP2, TNFAIP3, TNFRSF10A, TNFRSF10B, TNFRSF10C, TNFRSF10D, TNKS, TNKS2, TNRC6A, TNS3, TOM1L1, TOMM34, TOP1, TOP2A, TOPBP1,
TP63, TPCN1, TPD52, TPM1, TPP2, TPR, TRA2A, TRAK1, TRAPPC8, TRIM14, TRIM2, TRIM32, TRIM38, TRIM39, TRIM44, TRIM50, TRIM59, TRIO, TRIOBP, TRIP12, TRMT11, TRNT1, TRPM7, TRPS1, TRRAP,
TSC22D1, TSC22D2, TSEN15, TSEN2, TSEN34, TSPYL4, TTC14, TTC17, TTC3, TTF2, TTL, TTPAL, TUBE1, TUG1, TUT4, TUT7, TXLNG, TXNRD1, TXNRD3, TYMS, U2AF1, U2AF2, U2SURP, UAP1, UBA3,
UBAP1, UBE2B, UBE2D3, UBE2H, UBE2Q2, UBE2W, UBE3A, UBE3C, UBN1, UBR1, UBR3, UBR5, UBXN8, UCHL5, UEVLD, UFM1, UGCG, UGP2, UHRF2, UPF1, UPF3A, URB1, URB2, URI1, USF3,
USO1, USP1, USP10, USP11, USP14, USP15, USP16, USP21, USP24, USP25, USP31, USP32, USP33, USP34, USP4, USP40, USP47, USP53, USP6, USP7, USP9X, USPL1, UTRN, UVSSA, VAMP4,
VCAN, VCP, VCPKMT, VDR, VEGFA, VEZF1, VEZT, VPS13A, VPS13B, VPS13D, VPS33B, VPS35, VPS36, VPS37C, WAC, WASHC2A, WASHC2C, WASHC4, WDFY1, WDFY2, WDFY3, WDR19, WDR20, WDR27, WDR37,
WDR48, WDR59, WDR73, WDR77, WEE1, WRAP53, WSB1, WWC1, WWC2, WWP1, XBP1, XDH, XIAP, XPNPEP1, XPO7, XRCC3, XRCC5, YAP1, YEATS2, YIPF5, YME1L1, YTHDC1, YTHDC2, YWHAB, YY1,
YY1AP1, ZBTB1, ZBTB20, ZBTB35, ZBTB38, ZBTB43, ZBTB44, ZC3H11A, ZC3H11B, ZC3H12C, ZC3H4, ZC3H7B, ZDHHC21, ZFAND1, ZFP36L1, ZFR, ZFX, ZKSCAN1, ZMYM4, ZMYND11, ZMYND8, ZNF106, ZNF146, ZNF148, ZNF160,
ZNF202, ZNF207, ZNF22, ZNF236, ZNF24, ZNF266, ZNF274, ZNF275, ZNF281, ZNF292, ZNF3, ZNF319, ZNF347, ZNF398, ZNF451, ZNF462, ZNF486, ZNF506, ZNF512, ZNF518A, ZNF532, ZNF561, ZNF562, ZNF592, ZNF598,
ZNF638, ZNF644, ZNF654, ZNF655, ZNF665, ZNF679, ZNF722, ZNF735, ZNG1A, ZNG1B, ZNG1C, ZNG1E, ZNG1F, ZNHIT6, ZRANB1, ZRANB2, ZSWIM6, ZUP1, ZWINT, ZXDC, ZZEF1, ZZZ3

Gene set: PMC2263127-pone.0001816.s001.xls-Bild Down Bild-Symbol
Study: PMC2263127
